protein tyrosine/serine/threonine phosphatase activity
Homo sapiens, miEAA, miRPathDB GO Molecular function mature

microRNAs (5):
- hsa-miR-3201
- hsa-miR-106b-3p
- hsa-miR-543
- hsa-miR-200c-3p
- hsa-miR-4791
